Factor: ASH2L (ASH2 like, histone lysine methyltransferase complex subunit) (part 3 of 3)
Species: Homo sapiens
Database: GTRD 20.06
Method: at least one ChIP-seq meta-cluster of the factor in the promoter, -1000 to +100 bp from the transcription start site

Bound genes, continued:
NCAPG2, CAPZB, PRRC2A, HACD3, ENSG00000232104, SAMTOR, PPARA, RO60, AL442067.1, NHLRC3, AGAP1, RPL21P42, PDXK, GINM1, YPEL5, H2BC13, AVL9, TMEM263, FAM13A, CCDC7, ENSG00000274430, MYO1E, ENSG00000236200, KCNC4-DT, MRPL15,
HEXIM1, KATNBL1, CFAP298-TCP10L, TRIM52, PHF1, ZNF551, SCLT1, EDIL3-DT, TXNDC16, SCYL2, NOC2L, NBPF15, MESP1, TMEM182, EFR3B, ADAR, GSTZ1, IFFO2, COX10-DT, RPS27, FAM168B, PSMF1, GSTO2, VAMP4, MED16,
MRPL46, CAND1, MED29, ENSG00000227383, AANAT, GGH, POC1B-GALNT4, SYNJ2BP, ENSG00000280161, MIR548AL, GABPA, TMEM256, NEDD4L, NAGPA-AS1, AC019131.1, PCDHB2, PPT1, KHDRBS1, ZBTB35, ENSG00000282996, PCED1A, NBPF25P, AP002433.1, UQCR11, PRKCA,
SELENOT, MRPS6, EIF1, LRP6, SPA17, LINC02321, ENSG00000255145, CARS1, POLR2F, RTN3, MIR3928, SPIN3, NDUFS4, ENSG00000260657, DHODH, SKA1, IL23R, CHD8, ANKRD63, SMAD3, QDPR, AC015813.4, ATP5F1E, PLA2G12A, LAMC1,
CLK4, POLG, JARID2, FOXP4, PPP1R16B, URGCP, PHF3, ENSG00000256100, ZNF321P, SFXN4, UBB, ROPN1L, METTL17, ZC2HC1C, TRAM2, GABRA3, PSMD10, IFIT1, RNF121, POMT2, ARID2, ECPAS, ENSG00000203761, AC079610.1, HMGN1,
GPX7, RRP12, ENSG00000271855, ENSG00000280426, WDR91, SLC35F6, CCDC124, SLC38A6, FAM117A, GRK5, ZNF687, BUD31, MCM7, FAM167A, AC005332.4, RPS24, UBE2V1, ACD, HADHA, RALY, ALKBH2, DMKN, RAB3C, SLC35A1, CCNT1,
NKTR, MLF1, MPDU1, SLC12A6, CIC, MED23, COMMD3-BMI1, STAG1-DT, MAGOH, C9orf40, SFSWAP, NKIRAS1, TTC36-AS1, VPS33B-DT, CPNE5, TUFM, TRMT5, ENSG00000238063, TIGD4, RAB25, OSBPL7, RIIAD1, LYSET, EEF1B2, INHA,
SGF29, KANSL2, C17orf58, NMRK1, STT3B, LRP10, ENSG00000253695, UPF1, ENSG00000256377, ABCD4, VSNL1, KIAA0930, ZNF391, TRNP1, TOR1B, NAA80, BOD1L1, AC005229.4, KLHL7, NDUFA11, AL354892.1, AIG1, DFFA, SNRPA1-DT, STAP2,
NKAPP1, SELENOOLP, PDCD6, ATXN2L, ZNF114, RPL9, SOCS2, IVNS1ABP, METTL25B, HMMR, SPTSSB, CDK5RAP1, MAPK1IP1L, PARP10, CCNC, TAB1, RBM7, CNOT3, ENSG00000269054, MCM9, ENSG00000267228, CABP1, INO80C, TMEM41A, RNF139,
TRAK2, C3orf38, CASP2, KIFBP, ZNF816, AL138762.1, PMS2CL, DDX60, ADPRS, TOMM5, STK16, IGF2BP3, TENT2, OCIAD1, GTF3C6, FRY, ASXL3, GTF3C2-AS2, ZNF677, ENSG00000273345, NAP1L4, ERBIN, TRMT13, PAPOLG, ASPSCR1,
FAT4, ANKIB1, RNA5SP89, MAPK6, DIPK1B, THOC5, AC093152.1, TRAF6, ZNF143-AS1, COMMD1, TMEM218, GAPVD1, NOL7, SLC15A3, ENSG00000281311, NSUN5, MAN1A2, SUMF2, POLR1H, RN7SL832P, CHMP3, MRPS31, STARD10, PTPRS, KLHDC8B,
NETO1, ANKRD40, CHSY1, EPC2, IVD, MYDGF, RNF130, CRYBG3, VPS8, NTMT1, ZNF655, ENSG00000282278, CACFD1, THEM4, RNF216, NUSAP1, CALU, MAIP1, PSMG1, HMGB3P22, NOL9, PFN4, BMI1, TCF19, ENSG00000124593,
ATP13A4, N4BP2L1, CARM1, UBR3, PSMG3, PPP2R1B, AGPAT5, HTD2, NAE1, APOM, LINC00620, DHRS7B, TACO1, SIRAL1, GNL2, AL360182.2, CUEDC1, AL121906.1, RPGRIP1L, ZNF808, JOSD1, SRSF6, NUP35, LINC02453, PRPF38B,
AC126177.3, MRPS15, ZNF738, NDUFV2-AS1, FBXO34, CACNA1A, MAFK, ENSG00000164053, AKTIP, MRPS30-DT, NRG2, OFD1, RGL4, MDM2, VCF1, TWF2, PPP2R3C, ENSG00000255663, ENSG00000214369, PCID2, TCAIM, ARL2-SNX15, LPXN, SNRPE, ITK,
ENSG00000263884, NRF1, SOS1, DOT1L, ASGR2, RHEBL1, ATP6V0E1, AL161756.1, ENSG00000253330, TMEM250, TRAF7, ZNF792, ZNF16, UQCC6, C18orf32, ENSG00000258539, CDH10, CADM1, PGK1, TMEM187, ST7-OT4, TATDN1, AC007029.1, GLG1, CBFB,
ENSG00000259054, AC008686.1, IGSF8, SCAMP1-AS1, GTF2IP12, ACOT13, HOOK3, GRAMD1C, KNSTRN, SDK1, WDR20, RPS14, OXNAD1, PSME4, PARAIL, GAR1, PPP1R13L, B4GALNT3, WDR43, CXorf58, AC134043.2, UHMK1, CEP290, PTER, TLK1,
ENSG00000229497, SLC38A1, ASB8, SERPINA11, PEAK1, STAG1, RSRC1, CALCRL, CDK12, USP10, VPS13A-AS1, PRKAA1, NAA20, ZNF576, IFT74-AS1, TCEANC2, KCTD3, ADNP, LCMT1, ELL, LYPLAL1-DT, MYOM1, PPP2R5E, H2AC4, ENSG00000271888,
DHX16, ENSG00000236677, ENSG00000230084, ZHX1, MTMR14, RNU6-745P, AC135050.3, PGBD2, USP9X, RIOK2, TRIM45, ZNF561, ENSG00000264058, ZMYM2, ENSG00000282527, TUBB4B, ERV3-1, BSDC1, HADHB, CLDND2, COMMD8, EIF1AD, IBTK, ENSG00000273106, GMDS-DT,
PHC1, LINC01101, LINC02722, SLC25A6, FAAP24, INTS6, KAZN, DIS3, DNPEP, TANK, ARB2A, GALNT10, RN7SL525P, MIS18A, CCDC88C-DT, RAPGEF1, SDHA, NKAPD1, USP34, MIR378D2HG, ATP8B3, NR5A1, SLC35B2, CUL4A, USP14,
SYNRG, MTMR10, MCM2, SETMAR, CYB5R1, RPL4, ZNF596, EBNA1BP2, GUCD1, DEPDC5, LTAP1, ENSG00000272145, FOCAD-AS1, TMEM37, SPRING1, ADGRL3, PTGES3L, PAXBP1, KCNT2, PSIP1, NEPRO-AS1, PRPF31, GARRE1, TIGD5, MCAT,
CD276, UBA5, ENSG00000245910, ENSG00000273628, ANXA6, HMGCR, LCDR, COQ10A, COQ7, DDX5, FERMT3, UNC80, DSCC1, RNU6-9, AL136172.1, PRELID3A, ZNF521, MCM3, NLRX1, PSME1, ZHX1-C8orf76, TLR3, ERICH6-AS1, ENSG00000227036, UBN1,
AP3S2, INPP1, CFAP300, RNASEK, SCAF8, RWDD3, ZNF827, C12orf56, KCNAB2, ACACB, PPT2, FTSJ1, ZNF56P, SUPV3L1, LOC105372253, ENSG00000234685, SNORA7A, RPUSD2, ATP6V1H, LOC124904795, NAGK, RUBCN, IFI27L1, CYB5D2, EPDR1,
ADI1, FOXP1, RPS25, CNTNAP2, ENSG00000223734, FBXL19, NDUFAF5, ZNF302, H1-4, PGAP2, TYW1B, ENSG00000268750, JUND, PRPF39-DT, MFN2, RAMP2, SMAD5, IGF1R, LINC02569, EAF2, ENSG00000279584, FAM43B, SRXN1, CAMK4, MUTYH,
ENSG00000213297, ZNF28, ZFAS1, EP300-AS1, FBXL9P, GART, ECD, MYBL1, ELK4, PPM1K-DT, CYB561A3, CERS5, GPR55, ZNF689, MECOM, PRXL2A, DDX19A, UCHL3, MST1R, BZW1, GRAMD1B, ENSG00000224358, RN7SL774P, DIPK2A, PABPC4,
DDX39B, ZNF639, DNAAF3, AC010632.1, EIF4G2, GFER, CAMKMT, UBLCP1, TOPBP1, HERPUD2-AS1, MIR320A, SLC44A1, RPRD1A, NTAN1, ETS1, CRYZ, EPC1, AL359710.1, IWS1, LINC01562, WDR26, MSANTD2-AS1, CLN5, C2CD2L, ENSG00000273571,
HSPA2-AS1, MIR137HG, TXNL1, AUTS2, CCDC171, ZNF580, SYF2, LSM1, NDUFC1, NAIF1, ZBTB48, COL6A4P1, KIF13A, ADAMTS19, AC117394.2, WDR12, CCNY, MANBAL, TMEM79, ENSG00000264187, ZFAND6, IRAG1-AS1, TGFBR1, CPSF7, CREM,
ENSG00000271200, SMURF1, LDHA, NDC80, PDF, ID2, RCAN1, GARS1, AC003102.1, ENSG00000259467, MORC2, LCMT1-AS1, ENSG00000250264, NCDN, TXNDC9, MOB3A, DPYD, CEP128, NAV2, TMED5, MIR5188, LAMB2, ENSG00000225422, MMP16, ISCA2,
ERI1, PAN2, ANKHD1, DNAJC19, TRA2A, MTHFR, BAG1, ACTL6A, EIF5A, C5orf34, ATP2A1, APTR, SLC25A12, LOH12CR2, SETD6, NCBP1, RNFT1, SLC25A46, FBXO46, TTC23, TRIM47, PNMT, EPM2AIP1, ENSG00000255872, IGSF23,
MGAT4A, FARS2, ZNF787, HMGB1, LMNB2, WWP1, WSB2, DNAI7, EPS8L3, RBM15-AS1, SEZ6L2, AQR, COQ7-DT, DAP-DT, ENSG00000280057, TUBGCP6, CTNND1, CKMT2-AS1, TMEM131, MAP3K11, ZSCAN1, ZSCAN5A, DHPS, ENSG00000251131, PPP1R14A,
TTC8, NEU1, ENSG00000275674, MED4, RPS23, DZANK1, ZNF589, DDHD2, PAICS, DNAAF19, NSUN4, ACSF3, RAB10, TTLL7, GPR176, PSMD14, NTN1, OGFRL1, GUSBP1, SLC25A18, IFT56, HGH1, LOC101927993, CRADD, HEY2-AS1,
OTUD1, COL6A1, SART3, TTLL12, SWSAP1, PROC, LOC101929566, NRBP1, TLN2, FOXM1, FSIP1, DDX31, SUCO, NUBPL, LINC00648, RAB11FIP3, ZNF232-AS1, AP1S2, ENSG00000260774, TMED9, SPIN2A, PTEN, ENSG00000100101, AC134772.1, TIMM23,
ENSG00000280417, SCARB1, SLC18A2, PABPC5, SOCS7, HARS2, DENND2B, ENSG00000225727, NAA50, ZKSCAN3, DHRS1, ENSG00000245958, SFMBT1, ABHD11, GPR107, GDI2, ZMYM3, ZC3H12D, RUNX1T1, DDX20, MUC1, SLC39A7, KYAT1, MAFTRR, PRR11,
SERINC5, PLCG1, CCDC77, EIF3J-DT, NOD1, PCNA, PRMT5-DT, MND1, BSN, MAP3K13, RGP1, RABEP2, VPS45, MCTS1, LINC01124, AL136301.1, DHRS13, RHOH, GLI1, ENSG00000258325, TBC1D4, WDFY3, ZFP90, DMXL1, BCS1L,
ENSG00000279446, MANF, SCNN1G, LOC124900275, ACAD10, DPYSL2, MSANTD2, ELP4, NQO1, E2F3, HS2ST1, RPTOR, FCRLA, BBS7-DT, SLC48A1, ENSG00000269961, EFHC1, FZD6, SPCS1, RTEL1-TNFRSF6B, AL158835.2, WHAMM, ARIH1, RASSF1-AS1, TLN1,
ESCO1, RPS6KL1, USP48, BUD13-DT, GATAD1, TRAM2-AS1, FBXO28, NELFA, PGD, RITA1, FIRRM, TNFRSF10B, MPZL3, AHSG, OBSL1, AC004233.2, POGK, OAS3, ZNF652-AS1, PCDH9, ENSG00000267446, MST1, DENND1B, OSBP2, R3HCC1,
NR2F6, ZNF444, DRC10, ZNF181, TNFAIP1, ATXN7, GTF2A1, SYS1, ZGPAT, B4GALT1-AS1, VPS4B, GPR176-DT, STIM2-AS1, RAB11B, MGST2, ZNF875, ENSG00000214533, ZNF675, TEX14, DUS3L, ZNF180, ZFYVE26, RCCD1, TMA7, AC008734.2,
ZNF433-AS1, NCAPH2, USP34-DT, NRXN2, SRP14, ORC1, ASIC1, SLC24A1, DNMT1, CNPPD1, GON7, TRIM59, LOC124900375, RNPS1, PRPS2, ZNF818P, ENSG00000249673, BRI3, C14orf119, ENSG00000235501, RPL31, SNX6, AKR1D1, NOA1, MIR3189,
SLC50A1, AC242426.2, EDRF1-DT, SLC4A7, CTH, PKN3, TMPOP2, GNAQ, GMPPB, ABHD14B, LOC100422497, ENSG00000276116, BRD8, IARS1, WIZ, ZNF511-PRAP1, LSM5, LDLRAD3, MIR193B, MRE11, GPATCH2L, ENSG00000246250, DISP2, CADM4, SLC5A6,
DSE, THUMPD1, LRRC40, SNX15, CCDC127, SCFD2, SMIM19, NUTF2, PRKACA, ENSG00000272523, JPX, ELP5, AL133551.1, DPH6-DT, EZH1, ENSG00000247699, AC011815.1, LOC124907725, PARP1, GALK2, NUP160, ACSL3, SMTN, TWF2-DT, GLUL,
SLC12A5-AS1, ZNF558, MIR3199-2, SETD1B, PCBD2, NABP1, WWP2, SEC24B-AS1, ENSG00000180385, RNF43, TPCN1, LOC101927609, ADPRM, TTC5, KEAP1, RNF114, APPBP2, SH3BP4, UROS, PGAM5, ZMPSTE24, SNORA14B, RABL6, ENSG00000237021, ENSG00000272741,
HNRNPK, EEF1A1P23, MIR762HG, KPNA3, MSANTD4, EGFR-AS1, POR, RAVER1, SNORD84, PLPP5, SNORD58B, TRADD, MPLKIP, TRIM36, LTN1, CTSH, UBE2E2-DT, PSMA4, FTO, LRRFIP1, PKN2, ODAD3, MON1A, PSMD12, AKAP5,
COX6C, SAMM50, DCAF11, TRPC4AP, POLR1A, STARD3, PPFIBP1, EIF4A2, AARSD1, ATOX1, ZNF529, DOLK, MOB1A, MTERF4, HAT1, TMEM254, ENSG00000234350, RASAL2-AS1, SMPD2, PLAA, DPY19L3-DT, SAR1B, ANKRD13C, TMTC3, SNORD54,
LINC01623, AC104662.2, RAB18, RPL36A-HNRNPH2, LRRC57, RIBC1, POMGNT1, ZC3H14, TMEM126A, ENSG00000272647, EWSR1, SNORD2, RPSA, KBTBD2, ZNF24, ZNF92, AC135048.3, METTL14-DT, LEO1, PPAN-P2RY11, ENSG00000223653, VPS37B, ENSG00000234509, NFE2, THOC6,
OSR2, POLR1HASP, ZNF780B, SAFB, LOC105372480, ENSG00000196605, CADM3, AURKA, GEMIN2, ZNF514, CERT1, LOC100422399, ZSCAN26, ARFGEF2, NLGN4Y, SLC25A53, SNRK, ZNF587B, ENSG00000259595, ZNF318, ZNF200, EAPP, ZNF213-AS1, PLSCR1, MAPK14,
RGS9BP, FAM168A, RPS29, PRPSAP1, GADD45B, RICTOR, ENSG00000226864, RHOT1, LINC01607, CHGB, ASPHD1, TRAM1, AL118558.3, XPO4, SLU7, ENSG00000249494, VRK3, ENSG00000261423, CDC37L1, USP13, EXOSC3, SUCLA2, PFKL, GTPBP4, CDIP1,
ANTKMT, AC016257.1, SAV1, MTCH1, AC020659.2, NORAD, SNX8, ZSCAN32, WWOX, FBF1, SFT2D2, ITGAV, PFDN1, PRORSD1P, CNOT6, PTPN4, ICAM2, CCDC39-AS1, FDXR, ILDR2, ZNF599, LTBP4, DDX46, ENSG00000253196, PANK2,
MTF1, NR2E1, CASZ1, NMNAT1, ATP6V1E1, TRUB2, MIDEAS, CHORDC1, NDUFC2-KCTD14, RNF38, FKBP11, GALT, POLH, PDZD9, MCM4, TSEN15, MYCBP, ZNF626, LMX1B-DT, PLLP, BROX, H2AC14, RNF185, ENSG00000257052, ARSK,
EXOC6, ENSG00000272721, NAA15, COG2, HSPBAP1, MRPL30, MTCH2, ZNF530, SRRD, ENSG00000271335, ACTN1, STEAP2-AS1, DDX19B, MIR6081, ALS2, ENSG00000261427, SLTM, ZNF775, SAE1, ENSG00000272677, RHOC, MICU1, UBE2Z, ALG8, USF1,
PMVK, PNPLA7, RGS9, LOC124903670, SMYD5, ANAPC4, TIGD2, BRCA2, TMED8, POLR3H, MACIR, NEK4, HTATIP2, TAF1D, BAIAP2L1, PEX5L, BMP4, KIAA1328, WDR5B-DT, LOC105371240, ZKSCAN8, EXOC1, STAMBP, LINC02724, NT5M,
Z93930.2, STIM2, MEF2C-AS1, GATA2, ZFP36L1, UXT, NCOA6, RPS10, GOLGA3, PEX2, IRF2, UIMC1, PRDM10-DT, MIR638, MYO9B, SAT2, CISD1, COX7A2L, MTCO3P47, ENSG00000257489, CCNT2, RALBP1, ACBD3, CDK11A, AC010654.1,
FAM86HP, NPRL2, NSMAF, HBM, AGXT, LARP6, CRNKL1, PLPBP, RAB14, ATP6V0D1-DT, ZNF219, TMEM44, LINC01962, SLC10A7, CWF19L1, ENSG00000272994, RPAP3, ENSG00000275646, YARS1, SETD2, JADE1, UMAD1, ALKBH5, RAB4B, ENOPH1,
HNRNPA3, TMEM14B-DT, ENSG00000224418, MYOF, CPEB2-DT, KATNAL1, TAOK3, DLST, NR2C1, APLF, ZNF468, IFRD1, ENSG00000268133, GLE1, LPAR3, WDR5B, AC009560.1, SEMA5A, CTDP1, ZRANB3, INO80, AC013731.1, KCNIP2-AS1, HDAC7, ZNF721,
CRELD2, MVK, AC023509.3, NOC4L, SULT6B1, ZNRD2, ZRANB2, COPS2, LDB1, NR1H3, NSMCE3, ZNF557, TBC1D23, EBAG9, HIPK3, ZBTB43, ZSWIM2, RNF11, ZNF85, SMAD1, DDX50, KDM8, AL357033.3, ENSG00000236021, EIF3E,
ZNF329, PITPNB, CDC42SE1, SNORD43, CGRRF1, ST8SIA4, CZIB, COQ5, CRBN, PIK3R3, MAK16, EXOC5, PRKAR2A, EIF4ENIF1, ELOC, SP110, BPTF, HCFC1R1, TMEM170A, ADARB2, SDHD, ENSG00000260714, RSRC2, WWC2-AS2, SLC30A9,
MOGAT1, MKNK2, HOOK1, ELF2, ABTB3, MIR193BHG, PPIP5K2, FOXP4-AS1, PNOC, CROT, PPP1R11, ENSG00000263958, LAS1L, BTBD9, ABCF1, PIBF1, LINC00355, PNPLA8, PRORP, PALM3, NME1-NME2, RSPH1, ZNF426, ZNF18, MIS12,
SIL1, MLH1, SRSF7, ZNF143, COMMD3, TMEM33, PAQR9, IQCE, LINC01003, RAD50, MKLN1-AS, MRPL42, DIS3L, PPM1G, KCNQ4, CCDC157, ADGRG6, AL034428.1, ATM, NCEH1, TSG101, MIR1302-3, SEMA6A, UCHL1-DT, ANKS6,
LARP4B, BTNL12P, FLJ33534, ZEB1, BIN3, METTL25, HACD1, RPL23, VTI1B, ATP11B, PHAX, ZNF701, SHOC2, CBLL1-AS1, SELENOH, RHBG, DESI1, MRPL52, TSC1, LOC124904695, GAREM1, KPNA6, EEF1D, RCL1, GATAD2B,
SLC12A2, MRPS30, UTRN, PELO-AS1, RABEP1, PRR5, ERAP1, ENSG00000260430, SECISBP2L, ZMYM6, HEXIM2, NAA50P2, STARD3NL, RIPOR2, ITPA, ZBTB7C, ANKRD27, ZFPM2, ANKRD52, MSH6, PHLDA1-AS1, PTCD1, AHCY, AL135905.1, ENSG00000266973,
BAG4, C10orf88, RC3H2, ZNF350, CMTM3, SCAI, PITX1, CCDC66, INSIG2, BTAF1, IL17D, KIF5C, FASTK, ENSG00000258677, CFAP90, LINC01132, ZSCAN30, PTCD3, XRCC5, FBXL3, KIF3B, CFAP298, AL139230.1, C11orf68, CSPG4,
NCAPD3, ABCC2, JRKL, GLA, ECI2, MDM4, ORC3, MAGOHB, USP35, EFHB, ASF1A, LINC02610, TAPT1-AS1, ZNF710, ENSG00000272869, TRAFD1, TMEM67, AHI1-DT, ALG10, ZBTB8A, AC068831.6, PRKD3-DT, NSUN6, TBL2, PROSER2-AS1,
FOXRED1, TNPO1, SEC1P, NOL8, HCFC2, RGS5, OSGIN2, SNORD12C, ENSG00000204709, TXNL4B, SNORD60, BDP1, CDC26, ENSG00000259316, TACC1, BRPF1, ZFP64, ENSG00000275559, DNAH14, COX6A1, RAPGEF5, PTGES2-DT, AL031432.3, WSB1, TMEM87B,
ACAT1, MPDU1-AS1, RASSF7, MAP3K3, RBM34, ZFYVE9, SF3B5, LOC100996437, PPP6C, ENSG00000260806, UNC50, FAM187A, ENSG00000212127, FLJ30679, RNU6-1, ENSG00000272921, NKAIN4, ZNF252P-AS1, WBP11, NGRN, STAR, UQCRFS1-DT, ENSG00000176124, CSE1L-DT, ELP6,
CYCS, C6orf52, SIX4, ALG13, ENSG00000281010, KPTN, CPS1, MSC, SF3B3, TPST1, ENSG00000215878, UCHL1, LRIG3, POLR2K, AFAP1L1, PIP4K2B, HPS1, ENSG00000267642, SNAPC3, ELMO1, PRH1, CCNJL, AC005332.1, ENSG00000268400, ENSG00000273189,
CNGA4, TMA16, BMPR2, MRPS11, RAET1K, ACBD4, MYCBP2, TYK2, PAAF1, WDR11-DT, BLM, DOCK7-DT, AMMECR1L, YWHAE, ZNF516-AS1, FAM151B-DT, FBLN1, CCT8, ZNF878, WDR11, ZNF426-DT, ENSG00000237945, ZNF248, ITGA9-AS1, ENSG00000253924,
LOC124904048, ZC3H7A, FBXW5, GALNT13, TRAF3IP2-AS1, MEF2A, CCM2, VCPIP1, MDP1, SRC, TFDP2, PIM1, SIN3B, VDAC2, SIGIRR, TRAK1, LMNA, SEMA3A, MLEC, NSRP1, ACER2, CNOT2, ANG, NDUFA6-DT, DCLK1,
RPL23AP79, AKIRIN1, STRBP, PSMG4, SACM1L, GORASP2, ZSWIM3, ENSG00000105793, OGT, ATXN1, HERC4, MTCL2, GLUD1, ENSG00000258957, HIRIP3, SMIM2-AS1, SPATA17, HMSD, MGRN1, CERS6, ELMOD2, ENSG00000186184, ZFHX3, TIAL1, ENSG00000251396,
PTGES3, EAF1, AGK-DT, SEC61A1, CCDC112, HERPUD2, PTCH1, PEX11G, CDC123, LCLAT1, ENSG00000277511, TOR1AIP2, C22orf39, TIMM13, RPS15, ITGB3BP, AGPAT3, LSM6, CZIB-DT, APOLD1, FAM120A, ANKRD44, DLX6, ARAF, SH3D19,
DCLRE1A, PDCL, PRKAB1, FIS1, DNAJC11, PCBP1, ENSG00000258048, AP5M1, IFIT5, ODAD4, ALG5, NANS, MBOAT2, MAD2L1BP, SH3GL1, WHR1, MCRIP2, MAP4K3-DT, ZNF408, CAPNS1, FAM234A, LMBR1L, RNF31, CHCHD1, TMEM97,
DUSP5, STAT3, PUSL1, ZNF224, KIAA1217, ACYP2, RACK1, LETM2, OTUD4, TMX2-CTNND1, RPL18, TBC1D14, HDAC11, NELFE, PEX12, RLIG1, QSER1, H2BC26, SERPINA1, SNORA50C, NDRG2, SRSF10, DERL3, PRRC1, FASTKD2,
LINC00667, POFUT1, PCBP1-AS1, MICAL3, H3C9P, CASKIN2, SAMD4B, CCDC28A-AS1, AL021878.2, ENSG00000240050, SDAD1, AC114271.1, DNA2, EIF2AK3, CYTH1, TM2D1, ANKRD11, LOC105372753, ENSG00000268790, DST, ZNF593, FAM111A-DT, EIF2AK1, MOCS2-DT, DOK6,
RAB23, MAP4K1, ST3GAL3, GLT8D2, CIB1, CISD3, AL138995.1, SLC39A8, CLDN23, C1QBP, ZNF460-AS1, EXTL3, RCOR2, ZMYND15, ENSG00000261431, ARPC1A, PIGC, ACSS2, RBP4, ZBTB1, NAXD, SYNJ1, RNF167, CFAP20DC, FARSA,
STRADA, ARL6IP6, MARCHF8, BBIP1, ENSG00000257155, VPS53, ERAL1, RIGI, TMED7, XPOTP1, COQ9, RNU6-826P, HAAO, GAN, TNNC2, KCTD15, FAM215A, LIMD1, RPS4Y1, MXD1, KRT222, AARS2, IPO11, IRS4, MEF2C,
ZNF169, TRIM69, ENSG00000280303, RAP1GAP2, WNT9B, LRIG2-DT, CYP2J2, KTN1, ELOA, VWDE, LINC00471, ENSG00000258633, AL162231.2, TEX26-AS1, NSMCE2, C4orf36, MIR5787, ENSG00000255921, ZNF790-AS1, PARP8, CHST9, KDM5A, SLC25A40, ACTN4, APBB3,
OLFM3, SNHG3, PTGES2, VTRNA1-1, KLHL8, STRIP1, FZR1, PPM1D, MICA, AC008750.5, YWHAZ, ZNF780A, ENSG00000231304, PIH1D1, GNB1, TAF15, ACVR2A, ENSG00000270562, TMEM35B, ZNF385C, LINC01089, MLF1-DT, LHPP, AF213884.3, KCMF1,
AL513320.1, PIM3, GGCX, CFAP74, ATG101, KAT6A, NR4A2, AC007250.1, SSX2IP, CAMSAP2, PGBD1, LRRC37A5P, TMCC1, ENSG00000250762, RPL34, SPCS2, CENPU, SPATA1, FCHO1, FAHD1, SNX16, CDC42BPB, MNMIP1, ZNF491, PSMG3-AS1,
KBTBD3, AL353771.1, HIPK2, TFPT, TULP4, AL023881.1, BMS1, NBEAL2, MIR4665, WDR83, TM9SF4, TARS2, PRDM1, NUDC, NIPBL, ZNF213, DNAJB14, LPCAT3, POP7, KRABD3, AC099343.2, B4GAT1-DT, PYROXD1, UBAP2L, ZNF572,
CSNK1D, CREBRF, NDUFB5, CIDECP1, ATP13A1, DERA, ZW10, ATF5, RTP4, CHMP1B, PPIL4, BICD1, ELP3, ENSG00000277830, SOX5, RNF170, SETD9, RBM22, ACADSB, IDE, PPP4R3B-DT, SH2D7, RNF141, RPF2, ZCWPW2,
LMO4, PRKCQ-AS1, ENSG00000145979, NDUFB2-AS1, FSIP2, GRB7, RASSF8, RNU6ATAC, DLD, PPP1R12B, NUBP1, RPS9, APOL3, ENSG00000279613, ANKRA2, UPF3A, ANO7, ENTPD1-AS1, FLT4, ENSG00000271576, ZNF274, TMEM59, AL359711.2, KIF15, ESYT2,
IFTAP, DOCK8, ZNRF3, USP7-AS1, ENSG00000261067, HSD11B1L, SELENOP, QRSL1, IMPDH2, TRIP12, KNTC1, ME3, POC5, PDE4D, SLC30A7, AHSA2P, AL158211.3, TMEM209, ARHGEF2, SLC12A9-AS1, RBX1, LEPR, VEPH1, IMMP2L, MAP3K5,
UFL1, NUCLEOLIN, HDAC4-AS1, RUVBL1, ZDHHC5, BORA, MICU2, PRPF40A, LCK, ENSG00000258704, DEAF1, CHMP1A, HPS4, AC118553.1, VAV3-AS1, ZNF737, PEX13, HERC3, AHCTF1, CAAP1, CHMP2A, SNHG11, ENSG00000271443, GPC1, FBXO7,
POLR2D, TK2, LRRC47, THAP5, CCDC13, SNF8, PTP4A2, REXO5, GMPS, TRAPPC13, GPR19, INTU, TCTN1, ENSG00000231703, GDF15, MRPS31P5, AC110769.2, METTL2A, WAS, ELOF1, DCDC1, FIGNL2-DT, LRR1, CDK1, CXXC5,
AREL1, AP001267.1, PPP1R15B, EVI5, ZBTB10, PINX1, FRMD6-AS1, LRRC15, U2SURP-AS1, BANCR, ILRUN, TAB2, FOXN3, CDCA4, CEP63, SLC22A15, FGD4, TAX1BP3, LINC01275, WDPCP, RPRD2, ARHGEF19, LOC730098, TMEM248, DNAJC30,
PLCD3, AC009495.3, ATP6V1D, ENSG00000259943, LZTR1, MTRF1L, ONECUT1, PAF1, MAML2, SUPT16H, MSI2, FAM218A, SH2B1, PIAS1, RASL11A, SERTAD2, LONRF1, VIPAS39, ZNF781, CPNE3, AMZ2, IFT140, ACVR2B, AC017100.1, DPY30,
SPATA6L, GTF3C2, P2RX5, ALDH9A1, HLA-DPA1, CNTRL, NDUFAF2, C12orf76, PPP2R5A, PRPF40B, ENSG00000261242, DOCK7, MSTO1, EPHA1, NIFK, TMEM63A, PFKFB4, BAZ1A-AS1, ELAVL1, ENSG00000236591, DHFR, BMF, SLC25A3, AC013565.3, ENSG00000251298,
ATP6V1B2, TBC1D5, TTF2, RPS3, AC130343.2, ZSCAN9, CFAP410, PPM1H, NHSL3, HACD2, ENSG00000260281, SNX33, PPP3R1, PARGP1, MTA3, CBLB, NDUFAF6, MACO1, SPACA9, MTIF2, TIA1, TMEM106C, ZNF410, ZNF821, NEK11,
CHMP4A, LNX2, CENPW, MED24, ATG7, AC013726.1, KIFC3, SKIC2, ENSG00000255513, VPS13B-DT, WDR35-DT, SPATA33, SUZ12, R3HDM2-DT, PRMT1, VANGL1, MAP1LC3B2, RPS6KB2, PSMB8-AS1, SNRPD1, ARMC10, MTPAP, VWA8, SMARCAD1, ENSG00000229582,
NIBAN2, AC073896.4, SNAPIN, ARL2, RPL27A, LDHB, RHNO1, SREBF2, KCTD16, CALM3, ZNF382, ZNF692, AFG3L1P, MRPL20, IFT74, SNORD101, AASDHPPT, BAD, EIF2A, ADCK2, VMAC, CEP85L, VKORC1L1, THRA, CARMIL1,
KLHL28, SUGT1-DT, MOB4, UBXN4, GMCL1, GLIS2-AS1, DDIT4L, EMG1-1, ENSG00000261202, MXRA7, ENSG00000225675, MTHFD1L, LRBA, PLK3, ANKRD12, PDP1, IL12A, LINC02798, EMSY-DT, CENPE, NR4A3, BTK, AP000350.5, CFL2, OVOS2P,
TPI1P2, ZBTB18, SLC36A1, ATXN1L, COA5, DDC-AS1, AC006460.1, ISG15, CLUHP3, ZNF565, CPEB2, APOC3, LRRC37A6P, SUSD4, MYL12A, KCTD10, FUS, MVD, DNAI1, SBNO1-AS1, ENSG00000267140, RAP1GDS1, KIFAP3, ANKRD34A, MATCAP2,
SLC4A8, TLR1, CDKAL1, MTRF1, RPL26, DNAJC18, SAFB2, ATP6V0D1, ATPAF2, CLUH, LRRC56, ANK2, UBE2E3, CFAP210, SPCS3, KNL1, FBXW11, ERICH6, MRPL3, RPS16, KCTD9, MIMS1, MACF1, DDX52, DDOST,
LANCL1, UQCC3, RNPEPL1, F10, TPX2, H2AC21, TIMM29, AURKAIP1, BCL11A, UBAP1L, LINC02391, MIR3665, HEXB, PREX1, KATNB1, TRNAU1AP, MTG2, BRD10, ZNF768, CASP4, RASAL2, XRRA1, OAZ2, DNAL1, ENSG00000254854,
ARL14EP, BCAT1, PCYT1B, ATRAID, PSMA1, TTF1, TSC22D1, PEX10, C5orf22, AP001437.1, ENSG00000270876, FASTKD4, DTD1, CNOT1, NKIRAS2, STMN3, ESRRA, LLGL2, PIGV, CTSO, ENSG00000159239, SERPINF2, AMD1, STYK1, NKX2-6,
PHF21B, SND1, RPLP0, COX5B, USPL1, ANKS1A, TOP2B, MIR4734, LRRC27, PICALM, CSTF1, SCAF4, MTR, AC135178.4, DNAAF2, ZNF77, LOC101929609, PGLS-DT, MAP3K10, EME2, USP33, CREB1, UTS2B, FZD7, MARCHF6,
LRRC28, SERAC1, HGS, GPR35, RPL18A, AKAP11, VPS37A, LRAT, ENSG00000267340, GGCT, ZFYVE19, ARK2N, COA8, BRF1, ENSG00000235790, CXCL16, ITFG2, POLM, MARCHF9, CKAP2, BIVM, EIF3L, MISFA, TOR1AIP1, STKLD1,
ZGRF1, SGMS1, PHPT1, SMC1A, TMCO4, TYW3, PER2, NUFIP1, CEP192, CRTC3-AS1, ENSG00000255992, SNX29, COG8, MPI, TMEM208, UQCR10, FIZ1, BLMH, RPS4X, RNU4ATAC, MIR4638, ZNF250, TAPBPL, LMAN2, PARVB,
ATAT1, CRIM1-DT, R3HDM2, L3MBTL3, ENSG00000188002, BARX1, IDH1, IFT70A, MESD, PTPRM, ZPBP2, NAA35, TCEA1, IL4I1, STOX2, UBAC2-AS1, ZNF789, TBXAS1, RAB26, TSTD2, HAUS2, ADAM22, ARMCX5-GPRASP2, Metazoa_SRP, CRCP,
LACTBL1, PARP2, TRIM44, GON4L, ENSG00000282907, PRKACB, EDEM1, ZNF805, ZNF518A, RPL26L1, ACOT2, CALD1, TMEM167B-DT, BBX, IQCK, MRPS35, ENSG00000269749, QRFPR, TTYH2, EDF1, RAD9A, ENSG00000278050, USP42, GPSM3, RNF182,
ENSG00000260778, SCARNA13, HYPK, AK4, SURF4, FRA10AC1, STRN3, ING3, GTF2F2, ASTN2, RPS10-NUDT3, TF, SLAIN2, EEF1G, LSM14B, DCTN4, MAP2K4P1, TEDC2-AS1, ASCC2, THOC1, ARHGAP42-AS1, TNIP2, ALKBH3, MINDY2, ZDHHC9,
ENSG00000277108, TTC14-DT, PRR14L, ANKRD54, ENSG00000223725, LAMTOR1, ENSG00000260565, ENSG00000234336, PSMD3, B2M, PARP12, ABRACL, PRC1, TOMM22, GCA, COPS5P2, SHARPIN, ASB16-AS1, PAQR8, ZNF384, FGD5-AS1, ARL1, CLPB, GNAI1, AL596094.1,
MTIF3, NHLRC2, PGBD4, KRAS, GUSBP11, VSTM2A, EIF2AK4, APBA1, EPHB4, CXXC4, NEMP1, ACAT2, LARP4, ENSG00000233806, PPM1M, ENSG00000246877, ENSG00000260282, PREPL, SMNDC1, LINC-PINT, SNORD42B, LOC124904039, SLC7A1, EIF1B, TRIM11,
AC008572.1, GABARAP, DYNC1I2, RHEB, AMFR, COQ6, ORMDL1, ADGRE3, LOC124903031, XTBD1, MTMR2, MAN2A2, MIXL1, HYCC2, ARHGAP5, ATL1, LRCH3, NUDT6, BUD23, ENSG00000255073, MARS2, GDAP1, INHBE, PPP1R2, PXMP2,
SLC31A1, YIPF3, ZNF407-AS1, INPP4A, ZNF20, ZNF17, ENSG00000171570, ZNF398, THUMPD2, RAB11A, ZNF708, VPS16, ENSG00000280649, GANC, MTMR4, STK33, RAE1, NDRG3, CHML, TFIP11, SIAH1, AC115618.1, KLHL36, PROSER3, HEY1,
BLOC1S6, BBS1, C11orf58, RFX5, ZCCHC7, DVL2, MED26, NRG1, VTI1A, ENSG00000245552, RBM27, DDX51, DUSP2, MRPS22, RBMS3, RPS6KA5, DNAJC25, RGS20, PCNT, ZNF544, ARF3, OXR1, LIX1L-AS1, TBL3, GPR161,
DAG1, POLG-DT, BRD9, LIPT1, PCF11, RIPK2, AC069213.1, DPH5-DT, UBE2C, JAGN1, NQO2-AS1, ENSG00000279048, TAF1A, POLR2G, SCAPER, MKLN1, ZNF826P, TAOK1, INTS14, TUBGCP5, CYP51A1-AS1, HOMER1, TARBP1, IFT52, ZNF766,
C1orf50, CHRD, DHRS4, GFI1B, CDV3, PTRHD1, RBM12B-DT, GPR89P, RNMT, C8B, SAMD8, NAP1L1, UTP20, RHOQ, NCBP2AS2, ZFP30, ZFAND2B, UBE3A, AMN1, KCNQ3, MIR4727, NEMP2, ZNF48, ENSG00000262879, NHEJ1,
YIF1B, AC048341.2, KRT8P12, UBE2K, KNOP1, MTO1, ENSG00000279879, DHX8, ZBTB11-AS1, HES6, LINC02028, CD44, MEMO1, RPLP2, RTN2, SEC22B, EHMT1, TRUB1, MRPL1, LOC105376060, MSANTD3, SNRNP35, CSPP1, SDCCAG8, MITF,
NUDT21, ATL3, AL163953.1, MBLAC2, UBE2F, SRRM2, KPNA4, MZT1, DDX42, ENSG00000256950, STEEP1, SRPRA, MOCS1, YLPM1, PMP22, NBPF11, WDTC1, AFG3L2, SMARCD1, PJA2, LRRC14, ENSG00000270607, MB21D2, MRPS18A, CEP19,
FBXL13, NUCKS1, TEN1-CDK3, TP53BP2, BLVRA, BNIP1, NFKB1, AP3M2, PAIP2, TBK1, METAP1D, OXSM, POLR3GL, NUP85, DUSP14, AC007493.2, MIR4470, ESS2, NOSIP, ENSG00000281741, NSD2, RPL15, AL137009.1, SNN, SLCO2B1,
PAPOLA, CUTA, MARCKS, POLR1B, SEPTIN2, STX16, PJA1, SF3B2, C6orf120, GAB2, SYNE3-AS1, AC009812.1, PDSS1, LOC105370103, TBC1D15, PGM1, CATSPERE, LRP12, SEL1L, LYSMD4, TBCD, PIGB, ZNF484, PANK1, TMEM69,
NF1, AC010271.2, GRWD1, TAF4B, ITGB8-AS1, ASNSD1, TMPPE, CEMIP2, PRM3, XPOT, RHOT2, IL1R1, CLTC, AGAP3, CLK2, CELSR1, ERI2, ZNF816-ZNF321P, UBE2E1, SDE2, STC2, MIR548AW, TFIP11-DT, ENSG00000235189, SNORD49A,
RAMP2-AS1, DRC7, CREB3, TUT7, DDX18, RAB7A, ENSG00000245526, MOCS2, MBOAT7, VEGFC, MRTFA, MIR22HG, KDM2A, SERF2, ATP6V1C1, CFAP57, GOLM1, CRACD, UBE2L5, PTPRK, LINC01635, GNPNAT1, ENSG00000259171, LUC7L, TANGO6,
AC022364.1, RPL5, AP1G2, TAF7, RNF6, ENSG00000262304, ZNF326, CSNK1A1, RPA3, XRN2, SUV39H2, LOC101927468, HJURP, MTBP, GNG8, ZBED11, TSPAN2, GAP43, MRPL18, LUZP2, NARF, COG6, DGLUCY, CCDC142, ERVK3-1,
ENSG00000258999, ARHGEF10, CYREN, INTS13, APP-DT, CCDC82, TXNDC11, KIF21A, CPB2-AS1, BEND5, BRD2, AL450344.3, WTAP, CDC7, PRKRA, RAD51, ANXA11, MAPK9, AL139123.1, TTLL1, ZBTB3, GK5, AC096649.1, ME2, PPP1R12A-AS1,
RAG1, TMEM230, CSGALNACT2, TUBG2, RP9, ZNF35, ENSG00000239523, CAD, LOC105372710, TMEM161B, RBM25, PHOSPHO1, FERRY3, RESF1, RNF123, FRAT1, ADD2, NIT1, MIR4754, LINC01431, RPP14, OTUD3, RPL23A, ILRUN-AS1, ENSG00000271784,
PGRMC2, ZNF212, MGLL, POP5, RCC2, PSMC3, MRPS28, ASGR1, ATXN7L3, CDC42SE2, FAM111A, LIMA1, SNTB2, THBS3, RAP1GAP, PHF12, AGO4, SNUPN, INTS1, ENSG00000237753, DPPA4, NKD1, TAF9, PAQR4, LOC101927687,
PSMD11, USP3-AS1, HTT-AS, KPNA5, AL161937.1
